spondylometaphyseal dysplasia Sedaghatian type
Xenopus tropicalis, Alliance of Genome Resources disease annotations

A spondylometaphyseal dysplasia characterized by neonatal lethality, severe metaphyseal chondrodysplasia with mild limb shortening, platyspondyly, delayed epiphyseal ossification, irregular iliac crests, pulmonary hemorrhage, severe hypotonia and cardiorespiratory problems that has material basis in homozygous or compound heterozygous mutation in the GPX4 gene on chromosome 19p13.3.

Identifier: DOID:0112298
Synonyms: Lethal Metaphyseal Dysplasia; Metaphyseal Chondrodysplasia, Congenital Lethal; Sedaghatian Chondrodysplasia; SMDS
Parent terms: is a autosomal recessive disease; is a spondylometaphyseal dysplasia
Evidence codes: IEA electronic annotation

Associated genes (1):
- gpx4 (glutathione peroxidase 4): implicated via orthology, IEA based on GPX4 (Hsa)
